Transcription factor: ZNF235 (zinc finger protein 235)
Species: Homo sapiens
Database: ChEA3 tissue library, hematopoietic
Content: genes co-expressed with the factor in samples of this tissue

Co-expressed genes (300):
ZNF347, CIAPIN1P, EIF1P4, OR7E148P, OR7E46P, LUZP4, GPR31, DNHD1, MTRF1, EEF1DP7, SMARCAL1, RAD51L3-RFFL, RP11-122L4.2, AC092106.2, OR7E12P, SLC27A6, LRRC63, TUBGCP3, RPLP1P11, PTPN20, CBY1, AASS, SLC15A2, AC093166.4, DNAJC18,
RP11-345K20.2, EGFEM1P, UBR2, TRPC6P1, RPL18AP7, SLC27A2, EIF5B, P2RX7, GOLGB1, DCAF16, EEPD1, ALDOAP1, RP11-475E11.2, UBE2D4, MSRB2, ADGRE2, KIF1B, MECOM, GLG1, WNT4, ELK1P1, RP11-541H12.1, AC002523.1, SCAPER, DUX4L31,
LRRC37A, NEK11, GHC-1077H7.2, RP1-37N7.6, OR5AW1P, IQGAP2, RP11-757O6.4, ZNG1C, AC005178.1, OR7E126P, KRTAP15-1, F2RL1, RPL23AP19, HSDL1, DGKA, NFE2L3P1, RHEBP1, AIPL1, CCDC32, ETDB, HNRNPA3P1, RPL10AP3, TXNP6, NPY6RP, SPEF2,
TYRO3, RP11-371A22.1, RP11-744K17.8, NFATC2IP, PSTPIP2, CDC23, BTF3P5, RP11-638L3.4, GPR21, CNN2P7, NPM1P22, AC093166.2, PLA2G4F, MRPL49, SYT16, NRG4, RP11-960H2.1, OR7E162P, FNTA, CHMP7, EYS, RP11-368J22.2, KCNJ14, LONRF1, TTLL9,
NPFFR1, RP11-290L1.6, NDUFS5P1, BTNL2, TCF23, MOGAT3, FRMPD1, RCC2P3, GCNT2P1, MYH7B, KIF5A, ASB18, FRG1CP, OBP2A, SLC30A2, ACOXL, C1orf210, RP11-146F11.2, PRKN, EML1, SULT2A1, TNS3, LY6G5B, TBX4, WI2-89927D4.1,
OPA3, ALDH1A1, SLC29A4, IYD, MAGI2, CA6, KCNJ5, SYNPO2L, FUT2BP, RP11-554D14.5, GGT6, PIGR, FUT2, PLA2G4C, LGI1, SLC6A4, GUCY1A1, TTC16, SV2C, RPL38P3, SSUH2, ZNF969P, BBS5, PCDHGB8P, IGSF10,
RHEBP2, RNPC3, IMPDH1P11, TRPV3, ACSF3, RP11-473P24.2, SAMD5, OR5I1, STAC2, VWC2, DOCK8-AS1, ZBTB8A, SPIRE2, SSTR2, RLIMP1, TRIM7, P2RY14, RP11-382D8.5, SAMD4A, CTD-2245F17.3, C3orf70, AC009977.1, UPK1A, TMEM130, ADAM29,
GALNT16, CELA3B, STMND1, CFTR, MAP3K13, PCDHA5, GHR, MAS1, AC073065.3, FER1L4, AKR1B1P7, PCDHGA8, ZFP42, E2F3P2, KCTD1, CCDC184, NIM1K, CYP17A1, TMC7, SLC7A14, RP11-390M11.1, GAL3ST1, SLC44A3-AS1, ZNF576, RP11-613H2.2,
LRRC74B, XKR4, MRM2, ZNF740, DFFB, PCDHGB9P, PRR27, ANKRD62, AAMDC, IQANK1, RP11-355O1.7, YWHAQP5, GJA1P1, CLDN4, AC005086.3, IL17RC, PCDHB1, RP11-15G8.1, EIF5A2P1, RP11-460G11.2, DRAXIN, ATCAY, FKBP9, ARHGEF4, KLB,
POPDC1, CLDN18, MOBP, GALNT9, KIR3DX1, TSPAN10, SLC35F1, CFAP74, STRA6, PRDM7, RAC1P2, RP11-350D17.3, RBFOX3, PRSS27, LDLRAD1, PDE4C, ADRA1A, CA5A, CCDC27, NRXN3, SOWAHC, LRRC37A7P, GRID1, GLB1L3, MITD1,
TSLIG3C, SCRG1, MACROD2, MEFV, SPAG8, COLEC11, CYP1A2, HTR3B, KCNK3, GPRASP1, GPLD1, CPT1C, UBE2Q2P1, ZNF843, P2RX5-TAX1BP3, Z97634.3, CELA2A, PLXNA3, TNNT2, SLC52A1, MIR9-1HG, RBSN, SHE, PRELP, CIAPIN1,
RP11-347C12.3, ZNF527, NR3C2, TACC2, CHST6, DNAAF6, VSTM4, TRMT10B, RP11-1109M24.15, BPHL, PROM2, TNNT3, ALDH1L1, AL354828.2, LETM2, CCDC38, CDHR3, RP1-296G17.3, GRM7, RPSAP76, FAM186A, CTC-281F24.3, OR51E2, SYP, SLC28A2
